Organism: Schizosaccharomyces pombe
Source: Gene Ontology annotations
Aspect: biological process
Evidence codes: IBA biological aspect of ancestor; IMP mutant phenotype; ISO sequence orthology

Genes annotated directly (8):
- apm1 (AP-1 complex subunit mu): involved in, IMP PMID:27974503
- bch1 (ChAPs family protein): involved in, IMP PMID:27974503
- gea1 (guanyl-nucleotide exchange factor): involved in, IMP PMID:23457617
- gpp74 (VPS74p family protein): involved in, IBA
- grp1 (GRIP domain-containing protein): involved in, ISO
- grp2 (Golgi GRIP domain protein Grp2): involved in, ISO
- rga7 (Rho-type GTPase-activating protein Rga7): involved in, IMP PMID:25977474
- sec18 (secretory pathway protein Sec18): involved in, IBA

GO term: Golgi to plasma membrane protein transport
The directed movement of proteins from the Golgi to the plasma membrane in transport vesicles that move from the trans-Golgi network to the plasma membrane. Golgi to plasma membrane transport precedes exocytosis.
Identifier: GO:0043001
Parent terms: is a Golgi to plasma membrane transport; is a protein transport; is a establishment of protein localization to plasma membrane; is a protein localization to plasma membrane
